Gene list: Yaba monkey tumor virus 48L
Species: Homo sapiens
Database: Enrichr library Virus-Host PPI P-HIPSTer 2020
Set type: human proteins that interact, or are predicted to interact, with a virus or viral protein
Resource: http://phipster.org/

Genes (48):
- APP (amyloid beta precursor protein)
- ARHGEF4 (Rho guanine nucleotide exchange factor 4)
- ATM (ATM serine/threonine kinase)
- BAG3 (BAG cochaperone 3)
- BAG6 (BAG cochaperone 6)
- BRCA1 (BRCA1 DNA repair associated)
- CDK2 (cyclin dependent kinase 2)
- CSNK2A1 (casein kinase 2 alpha 1)
- CTNNB1 (catenin beta 1)
- ELAVL1 (ELAV like RNA binding protein 1)
- EZR (ezrin)
- FN1 (fibronectin 1)
- GRB2 (growth factor receptor bound protein 2)
- GSK3B (glycogen synthase kinase 3 beta)
- HSP90AA1 (heat shock protein 90 alpha family class A member 1)
- IQUB (IQ motif and ubiquitin domain containing)
- ISG15 (ISG15 ubiquitin like modifier)
- MSN (moesin)
- NEDD8 (NEDD8 ubiquitin like modifier)
- OASL (2'-5'-oligoadenylate synthetase like)
- PFAS (phosphoribosylformylglycinamidine synthase)
- RAD23B (RAD23 nucleotide excision repair protein B)
- RPS27A (ribosomal protein S27a)
- SENP1 (SUMO specific peptidase 1)
- SFN (stratifin)
- SQSTM1 (sequestosome 1)
- SRC (SRC proto-oncogene, non-receptor tyrosine kinase)
- STAT1 (signal transducer and activator of transcription 1)
- STAT3 (signal transducer and activator of transcription 3)
- SUMO1 (small ubiquitin like modifier 1)
- SUMO2 (small ubiquitin like modifier 2)
- SUMO3 (small ubiquitin like modifier 3)
- TARS1 (threonyl-tRNA synthetase 1)
- TMUB2 (transmembrane and ubiquitin like domain containing 2)
- TRIB3 (tribbles pseudokinase 3)
- TRIM28 (tripartite motif containing 28)
- UBB (ubiquitin B)
- UBC (ubiquitin C)
- UBD (ubiquitin like modifier D)
- UBQLN2 (ubiquilin 2)
- UBQLN3 (ubiquilin 3)
- VCAM1 (vascular cell adhesion molecule 1)
- YWHAB (tyrosine 3-monooxygenase/tryptophan 5-monooxygenase activation protein beta)
- YWHAE (tyrosine 3-monooxygenase/tryptophan 5-monooxygenase activation protein epsilon)
- YWHAG (tyrosine 3-monooxygenase/tryptophan 5-monooxygenase activation protein gamma)
- YWHAH (tyrosine 3-monooxygenase/tryptophan 5-monooxygenase activation protein eta)
- YWHAQ (tyrosine 3-monooxygenase/tryptophan 5-monooxygenase activation protein theta)
- YWHAZ (tyrosine 3-monooxygenase/tryptophan 5-monooxygenase activation protein zeta)
